Organism: Homo sapiens
Source: Harmonizome dataset Pathway Commons Protein-Protein Interactions
Set type: interacting protein
Association: protein-protein associations from low-throughput or high-throughput protein-protein interaction data
Measurement: association by data aggregation

Genes (4):
PPARG, UBC, NR2C2, RXRA

Gene set: JAZF1
JAZF zinc finger 1. This gene encodes a nuclear protein with three C2H2-type zinc fingers, and functions as a transcriptional repressor. Chromosomal aberrations involving this gene are associated with endometrial stromal tumors. Alternatively spliced variants which encode different protein isoforms have been described; however, not all variants have been fully characterized [provided by RefSeq, Jul 2008] (NCBI Entrez Gene Database, 221895)
Link: http://www.ncbi.nlm.nih.gov/gene/221895
